# Epilepsy

Organism: Homo sapiens
Source: Harmonizome dataset ClinVar Gene-Phenotype Associations 2025
Set type: phenotype
Association: gene-phenotype associations by crowd-sourced curation
Measurement: genetic association by literature curation

A brain disorder characterized by episodes of abnormally increased neuronal discharge resulting in transient episodes of sensory or motor neurological dysfunction, or psychic dysfunction. These episodes may or may not be associated with loss of consciousness or convulsions.. A disorder characterized by recurrent episodes of paroxysmal brain dysfunction due to a sudden, disorderly, and excessive neuronal discharge. Epilepsy classification systems are generally based upon: (1) clinical features of the seizure episodes (e.g., motor seizure), (2) etiology (e.g., post-traumatic), (3) anatomic site of seizure origin (e.g., frontal lobe seizure), (4) tendency to spread to other structures in the brain, and (5) temporal patterns (e.g., nocturnal epilepsy) (MeSH).|A disorder characterized by recurrent seizures (Experimental Factor Ontology, EFO_0000474)

Genes (69):
- ABCB7 (ATP binding cassette subfamily B member 7)
- ACOD1 (aconitate decarboxylase 1)
- ADRA2B (adrenoceptor alpha 2B)
- ALDH7A1 (aldehyde dehydrogenase 7 family member A1)
- ANKRD11 (ankyrin repeat domain 11)
- APTX (aprataxin)
- ARHGEF9 (Cdc42 guanine nucleotide exchange factor 9)
- ARID1B (AT-rich interaction domain 1B)
- ARSL (arylsulfatase L)
- ATP1A2 (ATPase Na+/K+ transporting subunit alpha 2)
- ATP1A3 (ATPase Na+/K+ transporting subunit alpha 3)
- CACNA1H (calcium voltage-gated channel subunit alpha1 H)
- CACNB4 (calcium voltage-gated channel auxiliary subunit beta 4)
- CASR (calcium sensing receptor)
- CHRNA1 (cholinergic receptor nicotinic alpha 1 subunit)
- CILK1 (ciliogenesis associated kinase 1)
- CLCN2 (chloride voltage-gated channel 2)
- CLCNKB (chloride voltage-gated channel Kb)
- CNTN2 (contactin 2)
- CPA6 (carboxypeptidase A6)
- DEPDC5 (DEP domain containing 5, GATOR1 subcomplex subunit)
- DSCAM (DS cell adhesion molecule)
- EFHC1 (EF-hand domain containing 1)
- GABRA1 (gamma-aminobutyric acid type A receptor subunit alpha1)
- GABRA3 (gamma-aminobutyric acid type A receptor subunit alpha3)
- GABRB3 (gamma-aminobutyric acid type A receptor subunit beta3)
- GABRD (gamma-aminobutyric acid type A receptor subunit delta)
- GRIN2A (glutamate ionotropic receptor NMDA type subunit 2A)
- GRIN2B (glutamate ionotropic receptor NMDA type subunit 2B)
- HCN2 (hyperpolarization activated cyclic nucleotide gated potassium and sodium channel 2)
- HCN4 (hyperpolarization activated cyclic nucleotide gated potassium channel 4)
- HIVEP2 (HIVEP zinc finger 2)
- KAT6B (lysine acetyltransferase 6B)
- KCNB1 (potassium voltage-gated channel subfamily B member 1)
- KCNMA1 (potassium calcium-activated channel subfamily M alpha 1)
- KCNQ2 (potassium voltage-gated channel subfamily Q member 2)
- KCNT1 (potassium sodium-activated channel subfamily T member 1)
- KCTD7 (potassium channel tetramerization domain containing 7)
- KIFBP (kinesin family binding protein)
- LGI1 (leucine rich glioma inactivated 1)
- MICAL1 (microtubule associated monooxygenase, calponin and LIM domain containing 1)
- MTR (5-methyltetrahydrofolate-homocysteine methyltransferase)
- NPRL2 (NPR2 like, GATOR1 complex subunit)
- NPRL3 (NPR3 like, GATOR1 complex subunit)
- OTUD6B (OTU deubiquitinase 6B)
- PCDH10 (protocadherin 10)
- PGK1 (phosphoglycerate kinase 1)
- PIGQ (phosphatidylinositol glycan anchor biosynthesis class Q)
- PLPBP (pyridoxal phosphate binding protein)
- PRICKLE1 (prickle planar cell polarity protein 1)
- RAPGEF2 (Rap guanine nucleotide exchange factor 2)
- RELN (reelin)
- RORB (RAR related orphan receptor B)
- RYR1 (ryanodine receptor 1)
- SCN1A (sodium voltage-gated channel alpha subunit 1)
- SCN2A (sodium voltage-gated channel alpha subunit 2)
- SCN3A (sodium voltage-gated channel alpha subunit 3)
- SCN8A (sodium voltage-gated channel alpha subunit 8)
- SEMA6B (semaphorin 6B)
- SETD1A (SET domain containing 1A, histone lysine methyltransferase)
- SLC12A5 (solute carrier family 12 member 5)
- SLC2A1 (solute carrier family 2 member 1)
- SLC6A1 (solute carrier family 6 member 1)
- SNAP25 (synaptosome associated protein 25)
- STARD7 (StAR related lipid transfer domain containing 7)
- SYN1 (synapsin I)
- TBC1D24 (TBC1 domain family member 24)
- TNRC6A (trinucleotide repeat containing adaptor 6A)
- YEATS2 (YEATS domain containing 2)

